Platelet disorder familial with associated myeloid malignancy
Homo sapiens, Enrichr library Rare Diseases GeneRIF Gene Lists

Set type: genes associated with a disease
Resource: https://www.ncbi.nlm.nih.gov/gene/about-generif

Genes (9):
LOXL2, LOXL1, MYH10, CBFB, ANKRD26, LOX, RUNX1, PF4, JAK2
